Disease: Leukemia, Large Granular Lymphocytic
Species: Homo sapiens
Database: DisGeNET, all sources
UMLS: C1522378
Class: Neoplastic Process

Score 0.3 or more (1):
- STAT5B (signal transducer and activator of transcription 5B)

Score 0.1 to 0.3 (1):
- STAT3 (signal transducer and activator of transcription 3)

Score below 0.1, mostly text-mined (76):
IL2, NCAM1, FCGR3A, FCGR3B, GEM, IL15, KIR3DL1, SOAT1, TRBV20OR9-2, B3GAT1, FASLG, CUX1, ERG, FOS, HCLS1, IL2RA, IL2RB, MPP1, P4HB, PSMD12, FSCN1, TCF3, TNFRSF1A, TNFRSF1B, PIK3R3,
KHSRP, PSIP1, POLG2, SIGLEC7, H3P44, ADCYAP1R1, AKT1, FAS, CDKN2A, CCR5, CCR6, KLF6, CSF3, DUSP2, ELAVL1, FGF2, HSP90AA1, IFNG, IL10, IL18, CXCL10, KIR2DL3, KIR3DS1, KLRB1, CXCL9,
MYC, CCL4, CCL5, STAT5A, TRG, TNF, TNFAIP3, TP53, TYROBP, KMT2D, PSMG1, TNFSF10, TNFRSF10D, TSC22D1, SPHK1, GNLY, HCST, KLRK1, CCDC22, TBX21, HACE1, MIR29B1, MIR29B2, MIR146B, MICA,
KLRC4-KLRK1
